# Raised TSH level

Organism: Homo sapiens
Source: Enrichr library DisGeNET
Set type: genes associated with a disease
Resource: https://www.disgenet.org

Genes (11):
DUOX2, PAX8, SLC16A2, TSHR, SMARCAL1, DCAF17, CDH23, PDGFRB, NKX2-1, SECISBP2, THRB
